Set: HP_INCREASED_CIRCULATING_INTERFERON_GAMMA_CONCENTRATION
Species: Homo sapiens
Database: MSigDB 2026.2.Hs, Human Phenotype Ontology
Description: Increased circulating interferon-gamma concentration. An elevation in the concentration of interferon gamma measured in the blood circulation. [https://orcid.org/0000-0002-0736-9199, PMID:11335769]
Exact source: HP:0030356

Members (22):
ADAR, ANKRD55, CD247, IFIH1, IL2RA, IL2RB, LSM11, PRF1, PSMB8, PSMB9, PTPN2, PTPN22, RNASEH2A, RNASEH2B, RNASEH2C, RNU7-1, SAMHD1, STAT4, STX11, STXBP2, TREX1, UNC13D
